pyridoxamine phosphate oxidase activity
Bos taurus, Gene Ontology annotations

Catalysis of the reaction: pyridoxamine 5'-phosphate + H2O + O2 = pyridoxal 5'-phosphate + NH4+ + H2O2. This activity can also oxidize pyridoxine 5'-phosphate to pyridoxal 5'-phosphate + H2O2.

Identifier: GO:0004733
Parent terms: is a oxidoreductase activity, acting on the CH-NH2 group of donors, oxygen as acceptor
Aspect: molecular function
Evidence codes: IBA biological aspect of ancestor; IEA electronic annotation; ISS sequence or structural similarity

Genes annotated directly (1):
- PNPO (pyridoxamine 5'-phosphate oxidase): enables, IEA; ISS; IBA
